personality disorder
Rattus norvegicus, Alliance of Genome Resources disease annotations

A disease of mental health that involve long-term patterns of thoughts and behaviors that cause serious problems with relationships and work.

Identifier: DOID:1510
Synonyms: As If Personality; character disorder; Impulse Ridden Personality; Inadequate Personality; personality disorders
Parent terms: is a disease of mental health
Child terms with annotated genes: schizotypal personality disorder (1); borderline personality disorder (1); antisocial personality disorder (5)
Evidence codes: IEA electronic annotation

Associated genes (3):
- Chrnb3 (cholinergic receptor nicotinic beta 3 subunit): implicated via orthology, IEA based on CHRNB3 (Hsa)
- Drd4 (dopamine receptor D4): implicated via orthology, IEA based on DRD4 (Hsa)
- Oxtr (oxytocin receptor): implicated via orthology, IEA based on OXTR (Hsa)

Further genes annotated to more specific terms (6):
Abcb1a, Abcb1b, Ager, Cacng8, Htr1b, Tph1
